Gene group: Sushi domain containing
Species: Homo sapiens
Database: HGNC gene groups
Description: Sushi domain is an evolutionary conserved protein domain. Sushi domains, also known as Complement control protein (CCP) modules, or short consensus repeats (SCR), exist in a wide variety of complement and adhesion proteins. The structure is known for this domain; it is based on a beta-sandwich arrangement - one face made up of three beta-strands hydrogen-bonded to form a triple-stranded region at its centre, and the other face formed from two separate beta-strands.
Identifier: HGNC group 1179

Members (57):
SUSD3, CR1L, SELP, MASP1, CFH, SEZ6L2, SEZ6, SNED1, SUSD4, SUSD5, PAPPA, CR2, C1R, SRPX2, CFB, CFHR2, SUSD6, MASP2, CR1, SEZ6L, HPR, CD55, CSMD3, CD46, TPO,
C2, F13B, FBLN7, PAPPA2, SRPX, IL15RA, NCAN, GABBR1, C1S, CFHR4, CFHR1, APOH, CSMD1, C4BPA, HP, CSMD2, C1RL, C4BPB, CFHR3, CFHR5, C7, PAMR1, IL2RA, BCAN, VCAN,
ACAN, SELL, SUSD2, SVEP1, C6, SUSD1, SELE
